scrawny
Caenorhabditis elegans, WormBase phenotype annotations

Animals are slight or meager in body size compared to control animals at the same developmental stage.

Identifier: WBPhenotype:0000314
Parent terms: is a body size variant

Genes whose perturbation gives this phenotype (22):
- dec-11: (allele) WB:WBVar00242546
- hut-1 (UAA transporter): (allele) WBPaper00032977; (RNAi) WBPaper00032977
- flr-1 (amiloride-sensitive sodium channel family protein): (allele) WB:WBVar00242487
- lin-26 (Transcription factor lin-26): (allele) WBPaper00000762
- dec-2: (allele) WB:WBVar00242484
- dpy-22 (Mediator of RNA polymerase II transcription subunit 12): (allele) WB:WBVar00143373
- phm-2 (Pharyngeal muscle protein 2): (allele) WBPaper00038523
- soc-1 (Multisubstrate adapter protein soc-1): (allele) WB:WBVar00090261; (allele) WB:WBVar00090262
- dpy-30 (Dosage compensation protein dpy-30): (allele) WB:WBVar00275328
- dec-12: (allele) WB:WBVar00242549
- unc-26 (Synaptojanin): (allele) WB:WBVar00143035
- ima-3 (Importin subunit alpha-3): (RNAi) WBPaper00004711
- itr-1 (Inositol 1,4,5-trisphosphate receptor itr-1): (allele) WB:WBVar00242483
- rars-1 (putative arginine--tRNA ligase, cytoplasmic): (allele) WB:WBVar00531931
- eff-1 (Protein kinase domain-containing protein): (allele) WBPaper00005122
- hsf-1 (Heat shock transcription factor hsf-1): (RNAi) WBPaper00006111
- egl-15 (Myoblast growth factor receptor egl-15;receptor protein-tyrosine kinase): (allele) WBPaper00006107
- let-23 (Receptor tyrosine-protein kinase let-23;receptor protein-tyrosine kinase): (allele) WB:WBVar00242482
- flr-4 (Serine/threonine-protein kinase flr-4): (allele) WB:WBVar00242520
- lin-35 (Retinoblastoma-like protein homolog lin-35): (RNAi) WBPaper00038168
- pry-1 (Axin-like protein pry-1): (allele) WBPaper00003383
- sos-1 (Son of sevenless homolog): (RNAi) WBPaper00004213
